Gene set: PE(22:5(4Z,7Z,10Z,13Z,16Z)/20:5(5Z,8Z,11Z,14Z,17Z))
Species: Homo sapiens
Database: Harmonizome dataset HMDB Metabolites of Enzymes
Link: http://www.hmdb.ca/metabolites/HMDB09632
Set type: metabolite
Association: protein-metabolite associations by manual literature curation
Measurement: association by literature curation

Genes (42):
ATP8B3, PEMT, PLA2G3, CEPT1, PLD2, PLA2G2F, ATP8B2, PLA2G1B, PLD4, PLSCR2, PLA2G2D, PISD, ATP9A, PLSCR4, PLSCR5, ATP10B, PLA2G10, ATP10A, PLA2G6, PLA2G2E, PEBP1, ATP8B1, PLA2G4B, PLSCR3, PLSCR1,
PLA2G5, PLA2G4A, ATP10D, ATP11A, PLD1, SELENOI, ATP11B, ATP8A2, NAPEPLD, ATP8B4, PLTP, ATP11C, ABHD4, PEBP4, ATP8A1, PLA2G12B, PLD3
